Severe X-linked intellectual disability, Gustavson type
Homo sapiens, Orphanet rare diseases and associated genes

A rare, genetic, X-linked syndromic intellectual disability disorder characterized by severe intellectual disability, microcephaly, post-natal growth retardation, severe visual impairment or blindness (due to optic atrophy), severe hearing defect, spasticity, epileptic seizures, restricted large-joint movements and early death (in infancy or early childhood). Facial dysmorphic features (large dysplastic ears and short broad nose) are additionally observed. There have been no further descriptions in the literature since 1993.

Identifier: ORPHA:3078
Parent terms: is a Multiple congenital anomalies/dysmorphic syndrome-intellectual disability; is a Genetic multiple congenital anomalies/dysmorphic syndrome-intellectual disability; is a Syndromic hereditary optic neuropathy

Associated genes (1):
- RBMX (RNA binding motif protein X-linked): disease-causing germline mutation(s), PMID:37277488
